Organism: Homo sapiens
Source: DisGeNET, curated associations
Class: Neoplastic Process

Associated genes (23):
- BRAF (B-Raf proto-oncogene, serine/threonine kinase): score 0.70; CGI, UNIPROT; 1 papers
- KRAS (KRas proto-oncogene, GTPase): score 0.70; CGI, UNIPROT; 0 papers
- ERCC1 (ERCC excision repair 1, endonuclease non-catalytic subunit): score 0.60; CGI; 0 papers
- SLC67A1 (solute carrier family 67 member 1): score 0.60; CGI, UNIPROT; 1 papers
- BRCA2 (BRCA2 DNA repair associated): score 0.50; CGI; 0 papers
- EGFR (epidermal growth factor receptor): score 0.50; CGI; 0 papers
- PRKN (parkin RBR E3 ubiquitin protein ligase): score 0.50; GENOMICS_ENGLAND; 0 papers
- PIK3CA (phosphatidylinositol-4,5-bisphosphate 3-kinase catalytic subunit alpha): score 0.50; CGI; 0 papers
- TP53 (tumor protein p53): score 0.50; CGI; 0 papers
- TP63 (tumor protein p63): score 0.50; UNIPROT; 0 papers
- ERCC6 (ERCC excision repair 6, chromatin remodeling factor): score 0.43; GENOMICS_ENGLAND; 0 papers
- ERBB2 (erb-b2 receptor tyrosine kinase 2): score 0.40; UNIPROT; 1 papers
- PTEN (phosphatase and tensin homolog): score 0.40; CGI; 0 papers
- EPHA3 (EPH receptor A3): score 0.35; UNIPROT; 0 papers
- NTRK2 (neurotrophic receptor tyrosine kinase 2): score 0.35; UNIPROT; 0 papers
- RICTOR (RPTOR independent companion of MTOR complex 2): score 0.33; CGI; 0 papers
- IRF1 (interferon regulatory factor 1): score 0.31; GENOMICS_ENGLAND; 0 papers
- NTRK3 (neurotrophic receptor tyrosine kinase 3): score 0.31; UNIPROT; 0 papers
- RAD21 (RAD21 cohesin complex component): score 0.31; CGI; 0 papers
- CSNK2A3 (casein kinase 2 alpha 3): score 0.31; UNIPROT; 0 papers
- CCND2 (cyclin D2): score 0.30; CGI; 0 papers
- RIT1 (Ras like without CAAX 1): score 0.30; CGI; 0 papers
- MXRA5 (matrix remodeling associated 5): score 0.30; UNIPROT; 1 papers

Disease: Carcinoma of lung
UMLS: C0684249
